# regulation of DNA metabolic process (GO:0051052)

Organism: Danio rerio
Source: FishEnrichr library GO Biological Process 2018
Set type: genes annotated to a Gene Ontology biological process

Genes (13):
- parga (poly (ADP-ribose) glycohydrolase a)
- pou5f3 (POU domain, class 5, transcription factor 3)
- wrnip1 (WRN helicase interacting protein 1)
- esco2 (establishment of sister chromatid cohesion N-acetyltransferase 2)
- apc (APC regulator of WNT signaling pathway)
- hells (helicase, lymphoid specific)
- unga (uracil DNA glycosylase a)
- pargl (poly (ADP-ribose) glycohydrolase, like)
- pdgfba (platelet derived growth factor subunit Ba)
- dscc1 (DNA replication and sister chromatid cohesion 1)
- dnmt1 (DNA methyltransferase 1)
- esco1 (establishment of sister chromatid cohesion N-acetyltransferase 1)
- cebpb (CCAAT enhancer binding protein beta)
